Organism: Caenorhabditis elegans
Source: WormEnrichr library GO Biological Process GeneRIF Predicted zscore
Set type: genes predicted for the term from their co-expression with genes already linked to it

Genes (200):
pdfr-1, hlh-11, catp-7, dgk-5, sma-10, ckr-2, atln-2, pde-6, ace-2, ilcr-1, kin-1, flp-3, ida-1, lev-10, ncx-4, sir-2.2, F37A8.5, DH11.5, kcc-2, nhr-107, nep-21, nhr-18, phat-6, rskn-2, gpa-7,
fbxl-1, dmsr-1, unc-7, nlp-1, T01E8.1, T12A7.2, spp-14, pqn-48, aexr-3, faxc-2, lgc-50, nlp-8, ceh-18, mgl-2, nhr-88, K02D10.1, R07E3.1, frpr-5, nrx-1, F47B8.2, nhr-90, lfe-2, pitp-1, nhr-45, ipla-7,
ubc-8, pdf-2, Y105C5A.15, nlp-18, nrsn-1, ets-4, F41C3.2, daf-5, C54D10.3, ifb-2, Y22D7AL.15, cdka-1, srr-4, odr-10, nhr-14, ckk-1, unc-77, klp-4, pde-1, K03A11.5, ccg-1, pqm-1, glb-25, F07H5.5, K02A6.3,
unc-13, mak-1, ptl-1, flp-6, nssp-2, dlk-1, F40A3.1, mef-2, unc-64, pho-4, trk-1, Y70G10A.3, math-3, acl-7, Y43E12A.2, egl-10, acs-17, flp-13, ampd-1, pmt-1, marc-5, adah-1, cex-2, tom-1, F58H1.7,
slo-2, flp-18, kcnl-2, C44H9.5, tpa-1, egl-44, sod-4, camt-1, F20D6.8, twk-7, T07F12.4, upb-1, ppm-2, lec-3, F46G10.2, nmad-1, unc-103, ras-2, nep-11, abts-3, unc-9, aat-5, C08F11.13, nlp-14, unk-1,
fbxa-24, F26A3.4, azin-1, R05G6.10, C26D10.6, T19D12.2, cpz-2, nhr-120, F07H5.4, unc-49, C27H5.2, fat-2, oaz-1, sqr-1, ZK1290.13, ncr-1, avr-15, F21D12.3, hil-1, arrd-17, saeg-1, C49A9.6, egl-8, ncs-2, nlp-13,
tpra-1, sek-1, tent-5, K11D9.3, hif-1, nhr-130, hlh-30, dmsr-8, nhr-126, gpcp-1, swt-1, nep-26, seb-3, ist-1, F32B5.6, aakg-4, dop-2, ZK470.2, gbb-1, F25E5.8, lim-9, npr-28, xbx-5, igeg-1, crim-1,
cest-26, R11F4.1, sipa-1, nlp-3, nssp-70, pde-4, nhr-42, glb-24, fut-1, klu-2, nssp-66, C32F10.4, nhr-5, tax-6, F32B5.7, H04M03.12, T13H5.1, cah-3, cyp-33C7, Y15E3A.4, ras-1, C46G7.1, prk-1, nhr-96, R13H4.5

Set: unsaturated fatty acid metabolic process (GO:0033559)
